# Charcot-Marie-Tooth disease type 2D

Organism: Xenopus tropicalis
Source: Alliance of Genome Resources disease annotations
Evidence codes: IEA electronic annotation

A Charcot-Marie-Tooth disease type 2 that has material basis in mutation in the GARS1 gene.

Associated genes (1):
- gars1 (glycyl-tRNA synthetase 1): implicated via orthology, IEA based on GARS1 (Hsa), GRS1 (Sce), Gars1 (Mmu), GlyRS (Dme)

Identifier: DOID:0110164
Synonyms: autosomal dominant Charcot-Marie-Tooth disease type 2D; Charcot-Marie-Tooth disease, axonal, Type 2D; Charcot-Marie-Tooth disease, neuronal, Type 2D; Charcot-Marie-Tooth neuropathy, type 2D; CMT2D
Parent terms: is a Charcot-Marie-Tooth disease type 2; is a autosomal dominant disease
